Vemurafenib
Homo sapiens, DSigDB

Evidence: approved drug, PubChem bioassay activity

Targets (2):
- BRAF (B-Raf proto-oncogene, serine/threonine kinase): IC50 0.021 uM
- YES1 (YES proto-oncogene 1, Src family tyrosine kinase): Potency 1.3734 uM
